Disease: Nance-Horan syndrome
Species: Drosophila melanogaster
Database: Alliance of Genome Resources disease annotations
Description: A syndrome that has material basis in mutation in the NHS gene on chromosome Xp22 and is characterized by congenital cataract leading to profound vision loss, characteristic dysmorphic features and dental anomalies.
Identifier: DOID:0060599
Synonyms: cataract-dental syndrome; Mesiodens-Cataract syndrome; NHS; X-linked cataract, with Hutchinsonian teeth
Parent terms: is a X-linked dominant disease; is a syndrome; is a cataract; is a Tooth Abnormalities
Evidence codes: IEA electronic annotation

Associated genes (1):
- gukh (GUK-holder): implicated via orthology, IEA based on NHS (Hsa), Nhs (Mmu)
